Disease: hereditary sensory and autonomic neuropathy type 2A
Species: Rattus norvegicus
Database: Rat Genome Database disease ontology annotations
Description: A hereditary sensory and autonomic neuropathy type 2 characterized by progressive sensory neuropathy with onset in childhood that has material basis in homozygous or compound heterozygous mutation in the HSN2 isoform of the WNK1 gene on chromosome 12p13.
Identifier: DOID:0070155
Synonyms: acroosteolysis, Giaccai type; hereditary sensory and autonomic neuropathy, type IIA; hereditary sensory neuropathy, type IIA; HSAN2A; HSAN IIA; HSN2A
Parent terms: is a hereditary sensory and autonomic neuropathy type 2
Evidence codes: ISO sequence orthology

Genes annotated directly (4):
- Wnk1 (WNK lysine deficient protein kinase 1): ISO from OMIM; ISO from ClinVar PMID:11498583; ISO from ClinVar PMID:15060842
- Scn9a (sodium voltage-gated channel alpha subunit 9): ISO from ClinVar PMID:10514109; ISO from ClinVar PMID:16199547
- Kif1a (kinesin family member 1A): ISO from ClinVar PMID:21820098
- Retreg1 (reticulophagy regulator 1): ISO from ClinVar PMID:19838196
